Regulator: Nkd2 (naked cuticle 2)
Species: Mus musculus
Database: RegNetwork

Targets (8):
Med16, Smurf2, Dvl1, Zscan2, Dvl2, Zfp513, Dvl3, Ewsr1
